# purine nucleotide transport

Organism: Arabidopsis thaliana
Source: Gene Ontology annotations
Aspect: biological process
Evidence codes: IDA direct assay

The directed movement of a purine nucleotide, any compound consisting of a purine nucleoside esterified with (ortho)phosphate, into, out of or within a cell.

Genes annotated directly (3):
- AAC1 (ADP/ATP carrier 1): acts upstream of or within, IDA PMID:12084057
- AAC2 (ADP/ATP carrier 2): acts upstream of or within, IDA PMID:12084057
- AAC3 (ADP/ATP carrier 3): acts upstream of or within, IDA PMID:12084057

Further genes annotated to more specific terms (20):
- PXN (Mitochondrial substrate carrier family protein)
- APC1 (Mitochondrial substrate carrier family protein)
- PM-ANT (Mitochondrial substrate carrier family protein)
- UTR2 (UDP-galactose transporter 2)
- ATNTT2 (TLC ATP/ADP transporter)
- TAAC (thylakoid ATP/ADP carrier)
- NDT1 (NAD+ transporter 1)
- APC3 (Mitochondrial substrate carrier family protein)
- NDT2 (NAD+ transporter 2)
- NTT1 (nucleotide transporter 1)
- AZG2 (Xanthine/uracil permease family protein)
- ADNT1 (adenine nucleotide transporter 1)
- APC2
- UTR5 (UDP-galactose transporter 5)
- ER-ANT1 (endoplasmic reticulum-adenine nucleotide transporter 1)
- AT5G59740 (UDP-N-acetylglucosamine (UAA) transporter family)
- PNC1 (peroxisomal adenine nucleotide carrier 1)
- AT1G12600 (UDP-N-acetylglucosamine (UAA) transporter family)
- AT5G05310 (TLC ATP/ADP transporter)
- PNC2 (peroxisomal adenine nucleotide carrier 2)

Identifier: GO:0015865
Parent terms: is a nucleotide transport
Child terms with annotated genes: guanine nucleotide transport (1); purine ribonucleotide transport (19); adenine nucleotide transport (23)
